# GO2000467 positive regulation of glycogen starch synthase activity

Organism: Mus musculus
Source: miEAA, miRWalk GO mature

microRNAs (5):
- mmu-miR-122-5p
- mmu-miR-125b-5p
- mmu-miR-24-3p
- mmu-miR-425-5p
- mmu-miR-9-5p
